# retinal cell apoptotic process

Organism: Homo sapiens
Source: Gene Ontology annotations
Aspect: biological process
Evidence codes: IEA electronic annotation; ISS sequence or structural similarity

Any apoptotic process in a retinal cell.

Genes annotated directly (3):
- GDF6 (growth differentiation factor 6): involved in, ISS
- MIR21 (microRNA 21): acts upstream of, ISS PMID:28270521
- PDE6B (phosphodiesterase 6B): involved in, IEA

Identifier: GO:1990009
Parent terms: is a apoptotic process
